Vesicle
Homo sapiens, Harmonizome dataset COMPARTMENTS Text-mining Protein Localization Evidence Scores 2025

Any small, fluid-filled, spherical organelle enclosed by membrane or protein. (Gene Ontology, GO_0031982)

Link: http://amigo.geneontology.org/amigo/term/GO:0031982
Set type: cellular component
Association: protein-cellular component associations from automated text-mining of biomedical literature
Measurement: association by text-mining

Genes (1000):
CD63, IL6, TNF, IL1B, CD8A, CGAS, CD9, CD4, IFNG, TGFB1, AKT1, CD81, TSG101, RAB5A, INS, IL10, LAMP1, PIK3CA, MTOR, PIK3CG, TLR4, PIK3CB, TLR7, TLR3, TLR9,
EGFR, IRF3, IFNB1, GAPDH, CD274, RAB11A, EEA1, TP53, CASP3, RIGI, CXCL8, EGF, TLR2, ANXA5, IFNA1, TBK1, CCL2, SNCA, STAT3, BCL2, DNAH8, TFRC, BECN1, CTNNB1, IL4,
MYD88, APP, ACE2, CD44, PTEN, IL2, ATG5, MYC, HSPA4, IL1A, CSF2, PTPRC, PIK3C3, CD86, FN1, F3, SYP, TLR8, ITGAM, HIF1A, NFKB1, ERBB2, CTSS, MMP9, APOE,
IFIH1, RAB27A, SRC, ICAM1, IL18, CANX, CTLA4, VAMP2, VWF, CASP1, BDNF, CCL5, CD80, ATG7, ERVW-1, FURIN, CTSB, ULK1, CXCR4, TMPRSS2, MAVS, GOLPH3, CXCL12, CAV1, STAT1,
IGF1, PECAM1, HSP90AA1, MAPK3, CD40, SLC18A2, IRF7, HSP90AB1, LAMP2, SQSTM1, FOXP3, CTSD, CTSL, ATG12, SYT1, SLC2A4, BAX, CYCS, MAP1LC3B, NT5E, GABARAPL1, STING1, ITGAX, SYN1, GABARAPL2,
CD34, VPS4A, ERVFRD-1, IL13, SNAP25, CALM3, AGO2, ERV3-1, NPC1, LTF, JUN, CDC42, IDO1, ARF6, ATP4A, ATP12A, SCARB1, CALML5, FASLG, CALML3, RAB4A, CALML4, CALML6, NGF, SV2A,
MYH14, CD47, THY1, RHOA, HSPA8, MMP2, VCAM1, MRC1, EPCAM, FCGR3B, ARF1, IFNAR1, SOX2, CCL3, SCARB2, LOC124905743, ENG, CASP8, CD68, FGF7, PDCD1, MPO, TYR, TLR1, GSK3B,
CD19, ATG16L1, RAB8A, HMGB1, TRAF6, CXCL1, AIM2, GZMB, PROM1, CSF1, DICER1, CALR, CASP9, CD40LG, KDR, AGFG1, POMC, CD36, FGF8, GOLGA2, BACE1, GCG, MAPT, TYRP1, TLR5,
CSF3, ESR1, ITGB1, PRKACB, ITGA2B, ANXA2, PPARG, SLC17A7, VPS35, PRKACG, BCL2L1, FGF10, RABIF, SLC6A3, SIRT1, CCR2, CD28, CYBB, CLTC, ELANE, CREB1, CCND1, FGF9, CCR5, FGF4,
FLOT1, CD163, SELE, SDCBP, FGF3, CHAMP1, FGF5, FGF17, TARDBP, STX1A, FGF18, TJP1, SNAP23, ATG14, FGF20, PINK1, PF4, PARP1, PTGS2, FGF22, FGF16, BIN1, KLRK1, FGF6, HAVCR2,
CCL4, CD209, RUNX2, KIT, TFEB, DNM2, ACE, PDCD6IP, INSR, IFI16, TGOLN2, GSDMD, CDH2, ATG3, CLTCL1, MUC1, CDH5, JAK2, ISG15, IL5, SHH, VAMP3, CXCL9, GFAP, DHX58,
IL15, PLEK, BRAF, VAMP7, RAB27B, ARRB2, RAB7A, NOD2, IGF1R, HSPA5, ANXA1, ARRB1, LEP, NTRK1, SERPINE1, PLEK2, EIF2AK2, RB1CC1, RAB3A, THBS1, PLG, LGALS4, TH, HMOX1, CD276,
SMPD3, UNC13B, RAB35, ATG13, SMAD2, NCAM1, SYN2, HGS, SLCO6A1, VAMP8, CDKN2A, SST, CD82, SLC11A2, SLC2A1, POU5F1, BMP2, DPP4, RAB6A, APOA1, ABCB1, RPS6KB1, PLAT, IRAK1, C3,
FCGRT, SNAI1, MAP1B, TAC1, PRKN, LRRK2, EPS15, RAB10, MYO5A, IGF2R, TNFRSF1A, LCN2, MITF, SOD1, GPT, NANOG, BIRC5, NPC2, TLR6, ABCG2, ENTPD1, NOTCH1, SYK, KLF4, SYN3,
FGF13, ATM, FOS, TIMP1, AMPH, BSG, ADAM10, IL33, IDO2, CSF1R, JAK1, LAG3, PIK3R4, ABCA1, AIF1, STX4, SOX9, IKBKE, MFGE8, CTSG, IFIT1, FOXO1, CFTR, SELL, CLEC7A,
LOX, CEACAM5, GLB1, BGLAP, IRF1, AXL, SMPD1, CD69, STXBP1, NEDD4, MAP1S, UVRAG, NTRK2, FCGR2A, PKM, CXCR2, VPS26A, PDGFRB, NPY, IFNA2, CX3CR1, THBD, RAB1A, FOXO3, PSEN1,
ITGB3, ZEB1, TNFSF11, CCR7, TRAF3, GABARAP, OCLN, SMAD3, ERLN, SIRPA, AQP2, VTI1B, GP2, MX1, EDN1, NES, SNX1, ITGB2, H3-5, H3-4, GPC1, B2M, BMP4, SDC1, H3-7,
NFKBIA, SMPD2, DNTT, HSP90B1, CD24, GBA1, IRS1, IL7, DROSHA, EIF2AK3, ANGPT1, SOCS1, NRP1, STEAP3, IL22, APOB, ADAM17, PAX6, CXCR3, SLC17A6, DNM1, ADIPOQ, TREM2, DDX53, SMAD4,
ANPEP, NFE2L2, SORT1, MMP3, PDCD4, MCOLN1, ITIH4, SEC13, ANGPT2, IL1R1, VPS29, GJA1, SLC32A1, UNC93B1, BRCA1, CTRL, SEC24B, PCNA, MMP14, DCT, PIWIL1, ADRB2, PIWIL4, STX6, ACHE,
PTK2, ESX1, CTRB1, CCL20, GP1BA, IL3, SLC18A3, MAPK1, WAS, PDCD1LG2, CHMP2A, MCL1, CTRB2, CCN2, WNT5A, CXCL2, SYNJ1, FLT1, MAP1LC3A, GPX4, RIPK1, SELPLG, CLU, NOD1, SOCS3,
ACR, STAT2, PRTN3, PDGFRA, TNFSF10, SLC11A1, APAF1, RHEB, COL1A1, L1CAM, SERPINA1, MAPK8, EZH2, TMC6, FCGR1A, WNT3A, CD38, MYO5B, KITLG, EXOC7, IFITM3, WIPI1, BST2, LGALS9, STAT6,
ATP7A, OPTN, CD1D, KNG1, CALCOCO2, FUS, CDK4, HDAC9, RBFOX3, MDM2, TEK, FOLH1, PPARGC1A, DDX41, CXCL11, LRP2, PRL, ITGAE, TTF2, FCGR2B, GPX3, BCL2L11, RPTOR, TIMD4, GRB2,
STK11, MMP13, CX3CL1, CDPF1, TLR10, SORL1, GRIA1, VDAC1, RAB2A, CD59, COPB1, MAOB, PCSK9, STX17, MLKL, TGFB2, DNMT1, FYN, FAM110A, GPX2, HLA-A, MAP2K1, CD300C, DNM1L, MAOA,
SYT7, IKBKB, PPBP, ALK, GPX5, CD83, RNF103-CHMP3, IFNA17, IRF5, IAPP, PF4V1, PARK7, DKK1, RIPK3, XBP1, EXOC3, BCR, GPX7, VCP, GPX8, MMUT, OSBP, HNRNPA2B1, NLRC4, CXCL5,
FOLR2, GOLGB1, CBL, CFL2, GPX6, PPARA, MERTK, IGF2, POTEF, CD74, TGFA, TSC2, NRAS, IDH1, PPP1CA, CD1C, CEL, EXOC6, AGER, ABL1, CHMP2B, JAG1, ENO2, TRPV1, CHGB,
KEAP1, OXT, RUBCN, STX5, FGFR1, SCG2, HRAS, ATG10, TERT, ARG2, ATG101, TBC1D4, PRKCA, CDK1, EPN2, CD33, TGFBR2, H2BC21, LY75-CD302, SLC30A3, BNIP3, CHMP6, EPHA2, NGFR, ACAN,
RAC2, EZR, NBR1, CD55, NEDD4L, TPCN2, TNFRSF9, PRG2, HMGCR, VTN, HSPB3, VAMP1, CDK5, LYN, LY96, VAPA, WASL, CEACAM8, SIGLEC1, SLC6A4, PLAU, RALA, ALPL, XIAP, GRIN2B,
SDCBP2, P2RY12, SH2D3A, EPN3, SNAI2, CDK2, A2M, YAP1, CCL22, SNAP91, TIGIT, CTTN, SNAP29, IRF9, ITPR1, EPAS1, CHUK, IZUMO1R, TGFBR1, ELAVL1, TBL1X, LCK, GAD2, ATF6, PTPN11,
F2R, YKT6, STAT5A, MGMT, IFNA4, BMP7, STX3, STAT5B, KIF1A, MSN, ATG4B, ERN1, VCL, MFN2, TNFRSF4, FUT4, ATG9A, SPI1, RAB5B, MCAM, IRAK4, NEFL, EXOC4, EXOC2, MYB,
F8, ABCC1, PI3, CLDN5, GNAQ, FTH1, TGFB3, WIPI2, CD46, LGALS9C, HCLS1, RAB22A, OAS1, RRAGC, ARF3, TOMM20, LMAN1, ABCA3, MC1R, KCNA3, PGR, HLA-DMA, GATA3, ANXA6, PSEN2,
CTSK, VEGFC, FOLR3, ERBB3, SLC1A2, UNC13A, VPS28, BCHE, BTK, IKBKG, HSPB1, AHSG, FADD, APPL1, TIMP2, TNFRSF10B, HBEGF, HLA-G, SREBF1, PFN1, SNX27, FLOT2, ASGR1, TNFAIP6, RAB14,
CDK6, RELA, PDCD6, IL6R, PLK1, VAPB, AGTR1, DNAJC6, GSN, EGR1, IFNAR2, ITPR3, HAMP, GAD1, FOXA2, GAS6, RSAD2, CCL21, NCF1, PGK1, HDAC6, GLI1, CASP7, SEC22B, CLDN1,
SH2D3C, S100B, UCHL1, F7, PGF, VPS39, SMAD7, CXCR1, IFNL1, PLD2, NLRP1, SPHK1, TCHP, DDC, ROCK1, RIMS1, MMP7, CXCL13, SYT2, AMBRA1, CPE, VAMP4, E2F1, HSPA1B, ICOS,
PICALM, FLNA, CMA1, TWIST1, HSPD1, VPS36, RYR1, TBX21, HAO1, MYOM2, SEC61A1, SFTPC, DBH, IFITM1, NSF, VPS25, AKT2, TNFSF13B, CXCL16, FGF1, MAPK14, EHD1, CCL11, GRIA2, ATP13A2,
CD27, POSTN, SLC30A8, ENPP1, HPRT1, NOX4, NPPA, PTPN1, ZEB2, TNFRSF11B, PDPN, RYR2, PRSS57, AREG, CLDN7, RABEP1, TNFRSF10A, NLRP3, EXOC8, SNX2, VPS4B, STAM, TYK2, RNASEL, GRN,
GTPBP1, LDHA, IFIT2, YBX1, XPO5, USP8, STX7, IFNA13, DNAJB1, MPPE1, SOX17, C4A, SP7, CCL17, SLC40A1, ADCY10, HMGA2, TLN1, STIM1, DGCR8, GAP43, WT1, NCF4, PRKDC, EXOC1,
IFNA6, TRAT1, CCL7, IFNA5, RETNLB, PRKD1, AXIN1, ADORA2A, IFNA14, SCIN, RHOB, IFNA7, FOXM1, MLPH, ADAR, ZUP1, SPARC, CD151, PVALB, LGALS8, RABGEF1, MARCKS, EXOC5, CD1B, ABCG1,
SLC17A8, FASN, SDHC, RAB32, IFNA21, TXNIP, OCRL, SNX3, IFNA8, IFNA10, IL9, IFNA16, SAMHD1, OTX2, S100A4, SNX5, GAST, SLC2A2, CHI3L1, HSPB2, WNT1, TYRO3, SREBF2, ITGAV, CISH,
CTSC, DCTN1, GRIN2A, LIF, RAP2B, GOLGA1, GLUL, PREB, PXDN, RDX, WNT4, ITGA5, CDKN1B, PIGR, CALB1, CHEK1, SLC1A3, PLA2G2A, RPH3A, GZMA, IL7R, NF1, KRT19, TRIM21, GSR,
LAMTOR1, SOD2, PSMD5, OLIG2, IFIT3, MAF, MYO5C, PPIG, LGMN, IL11, HDAC1, GATA4, EIF4EBP1, RAB5C, SLC30A10, CADM1, GP6, EP300, PAX2, OGA, DRD2, MMP8, ITGA2, ULK2, IRF4
